Organism: Homo sapiens
Source: GenCC gene-disease validity submissions

Genes (1):
- LRP5 (LDL receptor related protein 5): definitive (autosomal recessive, ClinGen) PMID:8659519 PMID:11336703; strong (autosomal dominant, PanelApp Australia) PMID:12172548 PMID:12579474; strong (autosomal recessive, PanelApp Australia) PMID:11719191 PMID:15346351

Disease: LRP5-related exudative vitreoretinopathy
Identifier: MONDO:0700228
